# Ornithine translocase deficiency syndrome

Organism: Homo sapiens
Source: Enrichr library Rare Diseases AutoRIF Gene Lists
Set type: genes associated with a disease
Resource: https://amp.pharm.mssm.edu/geneshot/

Genes (19):
ORC1, SLC25A2, MAK, ORC2, SLC6A8, SLC25A3, ASL, SLC25A29, GAMT, MTHFR, GATM, CIC, NAGS, OTC, FER, TNF, SLC37A4, RPE, SLC25A15
